Organism: Aspergillus nidulans FGSC A4
Source: Gene Ontology annotations
Aspect: biological process
Evidence codes: IBA biological aspect of ancestor; IEA electronic annotation

Genes annotated directly: involved in, IBA; IEA (9):
- sly1 (syntaxin-binding protein)
- ANIA_03692 (rhomboid family protein)
- ANIA_00922 (coatomer subunit delta)
- ANIA_04884 (RINT-1 family protein)
- ANIA_05972 (coatomer subunit beta')
- ANIA_04547 (coatomer subunit gamma)
- ANIA_06080 (coatomer subunit zeta)
- ANIA_02738 (retrograde cargo receptor ERV46)
- ANIA_00665 (protein aneA)

Genes annotated directly: involved in, IBA (8):
ANIA_07679, ANIA_00650, ANIA_00112, ANIA_07602, ANIA_06047, ANIA_03026, ANIA_05915, ANIA_06614

Genes annotated directly: involved in, IEA (6):
- ANIA_05127 (SNARE domain- containing protein)
- ANIA_04528 (ER lumen protein-retaining receptor)
- get3
- ANIA_02222 (GTPase-activating protein GCS1)
- ANIA_11226 (uncharacterized protein)
- ANIA_04188 (secretory pathway Sec39 family protein)

GO term: retrograde vesicle-mediated transport, Golgi to endoplasmic reticulum
The directed movement of substances from the Golgi back to the endoplasmic reticulum, mediated by vesicles bearing specific protein coats such as COPI or COG.
Identifier: GO:0006890
Synonyms: cis-Golgi to rough endoplasmic reticulum transport; cis-Golgi to rough endoplasmic reticulum vesicle-mediated transport; cis-Golgi to rough ER transport; cis-Golgi to rough ER vesicle-mediated transport; retrograde (Golgi to ER) transport; retrograde transport, Golgi to endoplasmic reticulum
Parent terms: is a Golgi vesicle transport
